Organism: Homo sapiens
Source: Harmonizome dataset GeneRIF Biological Term Annotations
Set type: biological term
Association: gene-biological term associations from literature-supported statements describing functions of genes
Measurement: association by literature curation

Genes (301):
ABCB1 ABCC1 ACE ACKR3 ADAM12 ADAM33 ADAMTS13 ADAMTSL4 ADAP1 ADORA2A AGER AHRR AKT1 AMH APC APOE APOL1 APP AR ARMS2 ATG7 ATM BAG3 BCL2 BCL6
BDKRB2 BDNF BMAL1 BMPR2 BRCA1 BRCA2 C1QA C9orf72 CALCA CALHM1 CASP3 CASP7 CASP8 CCL2 CCN4 CCND1 CD46 CDC25A CDKAL1 CDKN2A CFH CFTR CHAT CHEK1 CHEK2
CHN1 CLU COCH COMMD1 COMT CPS1 CPT1A CPT2 CR1 CRAT CREBZF CROT CRP CRTAP CSMD1 CTLA4 CTNNB1 CTTN CXCR4 CYP17A1 CYP19A1 CYP1A1 CYP1A2 CYP1B1 CYP26B1
CYP3A4 DAO DARS2 DCX DLGAP3 DRD2 DRD3 DTNBP1 EGF EIF4EBP1 ENPP1 EPHX1 ERG ESR1 EXO1 F2 F8 FABP3 FABP6 FAP FAS FASLG FBXW7 FCGR1A FGF23
FLG FLT3 FMR1 FOXC2 FOXE3 FTO G6PD GABRA4 GABRB1 GALNT1 GATA3 GBA1 GBA2 GFAP GH1 GHR GHSR GJC2 GLC1C GNAQ GNE GPT GRN GSK3B GSTM1
GSTP1 GSTT1 H2AX HBB HFE HIF1A HLA-C HLA-DPB1 HLA-DRB1 HLA-G HMOX1 HNF1A HRH2 HSPB1 HTR1A HTR2A ICAM1 ICOS IFNA1 IFNG IGF1 IGF2 IL10 IL12A IL12B
IL18 IL1A IL1RN IL23R INS IRF1 IRS1 ITGAV ITGB3 ITPKB IVL KCNQ1 KDM5B KIF20A KLK3 KLK5 KLK7 LCN2 LEPR LHCGR LIF LILRA3 LIN28B LOXL1 LRP8
LTO1 MAOA MAPK1 MAPK14 MAPK3 MAPT MBL2 MC1R MDM2 MECP2 MGST1 MICA MIR146A MITD1 MLH1 MMP9 MPO MST1R MT-TL1 MTCH2 MTDH MTHFR MUC1 MUC4 MYOC
NAGK NEGR1 NES NFATC4 NFE2L2 NFKB1 NME1 NOD2 NOS1 NPC2 NPHS1 NPHS2 NPM1 NR3C1 NRDC NTS OGG1 PARL PAX2 PCNA PER2 PER3 PGR PICALM PINX1
PKD1 PKD2 PKM PKP2 PLAT PML POLG PPARG PPL PRKN PRNP PTEN PTGS2 PTH PTPN11 PTPN2 PTPN22 PTX3 QTRT1 RET RPS6KB1 SCEL SCN1A SDHB SERPINA3
SERPINE1 SF3B1 SFN SGIP1 SH2B1 SHBG SLC22A3 SLC47A1 SLC6A3 SLC6A4 SMN2 SOCS1 SOCS3 SOCS4 SOCS7 SOD1 SOX10 SOX11 SP1 SP3 SPINK1 SPINK5 SPRR3 SQSTM1 STAT5A
STAT5B TERT TG TGIF1 THAP1 TIMP1 TLR4 TNF TNNI3 TP53 TPH2 TPMT TSC2 TSHR TTN TTR TUBB TUBB3 TYMS UBE2D1 UCHL1 VAV3 VDR VLDLR XIAP
ZNF804A

Gene list: earlier
